# H3K9me1_K562_hg19_1 (part 2 of 2)

Organism: Homo sapiens
Source: Harmonizome dataset ENCODE Histone Modification Site Profiles
Set type: histone modification site profile
Association: gene-histone modification site profile associations by modification of histone near gene in cell line
Measurement: histone DNA-binding by ChIP-seq

Genes, continued:
TCF12, BFSP1, BEND6, CIRBP-AS1, COQ8A, STRIP2, TBL2, SRRM5, BRCC3, DUS4L, SPEN-AS1, DMXL1, STK32B, RIC8B, CNTD1, ADNP2, WDR75, OGFOD1, RPS13, S100B, SS18L2, SSMEM1, TEX10, SNORD27, DPY19L3,
CMTR2, CA2, RIOX1, MRPL58, ZDHHC11, STMP1, ZCCHC12, MAP1A, PHC3, PALM2AKAP2, IFNLR1, GON7, LINC02210, PAIP1, MIR1185-1, CCDC85C, GALM, PCCA, FRYL, SGK2, EDC3, IGHMBP2, ARFIP2, EFNB2, SETDB2,
SCAF4, ENAM, PTPA, MIR548B, ZNF652, NUS1, NECAP1, GHITM, SNORD4B, SNORA62, LOC153684, TRERF1, DNAJC18, HSPB2-C11orf52, KRT10, ZNF654, CR1, AZI2, HPS5, OR7A17, DGKQ, EIF5, LOC283440, GATD1, SPINDOC,
KRIT1, NHSL1, DCTD, UROD, NDFIP2, RNF213, SNORD114-6, YKT6, BMPR1B, IRF3, C11orf71, CNST, GSS, TGFBI, MIR762, LOC100129361, TMEM68, MIR766, ANKDD1A, TRIP11, PMS1, SNORD15A, ZNF628, DNAJC4, EML5,
COX20, MIR621, H3P6, TSC1, AMN1, PSMA7, HSPB2, ORMDL1, SYNGR2, CIAO3, KCTD6, AP1AR, HERC1, CDK13, LOC643441, MROH8, WFDC6, PCYOX1L, TEX29, CAMSAP1, RAB5A, TREM2, EZR, LTN1, TRIM15,
MFAP3L, INHBE, CNPY4, IGFL4, C1orf162, GORAB, SGPP1, ENTPD4, RPS27A, TRAPPC3, MIRLET7F1, MSRB2, IL12B, TOMM5, PRKRA, MIR765, NDUFA7, XPO7, MTFR1, SSR4P1, FZR1, HSD11B2, ASAP1, RAD54L, DRAP1,
ERCC2, MIR4663, MIR4728, RCL1, IRF6, WEE1, TMEM39B, GAB3, DNM2, COMMD6, PLA2G2A, PDCL3, FBXO42, ABCC4, CSAD, ENKUR, SNORA61, CTBP1, NSUN5, TRDMT1, BACE1-AS, RASA2, FEN1, FPR3, SLC45A3,
NIPA1, MFAP1, ZRANB1, COPS6, UBE2Q2, CKS1B, EXOC3, ZDHHC2, POFUT1, WFS1, SNORA46, SLC6A8, MIR21, RPL41, PRM3, GALK1, EID3, HOMEZ, RAB9B, ARCN1, UBTD2, MTIF2, UCKL1, EXOC3-AS1, POMK,
HBE1, LRP10, LRTOMT, FIZ1, CSNK2A3, ABHD14A-ACY1, CNP, MIR103B2, NDUFB9, YME1L1, NEMF, MAP3K14, LRRC8B, CHRNA10, MUC20, PRPF6, SLMO2-ATP5E, CECR2, NAA10, STMN3, MIR663A, OLIG2, OTUD1, FANCI, COG3,
SNORD101, JAK1, UBE2S, SMIM13, LRRCC1, FBXO10, PRKX, GNA12, DUS2, SNORA2A, GNG8, LGI4, OPHN1, ZNF784, FUS, H2BC4, FBXO17, MIR4697, BICD1, COLEC12, KCNA7, BCL2L2-PABPN1, C21orf58, SMARCAD1, PCOLCE,
LINC01558, ZNF414, TMPRSS13, ACBD5, TAAR3P, CCNE1, ADRA2B, AMER2, KDM2B, ING3, SART3, TBC1D17, CYTIP, PTPN14, SRCAP, C1QL4, ZBTB40, GRHL3, MIR4316, B3GAT1-DT, CHRNA1, CYB561D2, CDK5RAP1, KRT18, PRDM15,
CES4A, SNRPA, ZG16B, PKN3, RPL27A, CALCRL, BBS5, PDHA1, MIR629, TMEM44, G6PD, CHST1, KLHL28, MYH14, FAM3A, TGOLN2, GPR146, SNORD114-25, JRKL, NUDT4, CDKN2AIP, ATP11C, SCGB1D4, EIPR1, BDKRB2,
AMER3, EMC3, PSMA3, HEY1, TCEAL8, TMEM250, ATRAID, ODC1, GRM8, AP3S1, ZNF821, LOC253044, DGAT2, TMEM94, LOC729911, MEIOB, AP3B2, MED28, MRPL21, SAV1, KXD1, CCDC15, TCEANC2, EEFSEC, CBR1,
SLC9A5, SMPDL3B, MIR1291, ACCSL, IRAK2, ZNF574, C1orf226, MIR4712, PSMD7, CLDND1, EARS2, UBN1, SCARNA20, MACF1, NKTR, ZHX3, IPO4, RAB1A, TUG1, IGSF3, DHCR24, ITGAV, LINC00319, NIPSNAP1, LOC100506548,
MIR591, NDUFA1, ZFAND2B, FXYD3, PRKCSH, TOGARAM1, CD79B, PADI3, LINC00235, MIR1324, LNX1, PTK2, PDCD6IP, SOAT2, RANBP6, NRIP2, RNF19B, PAF1, PPP1R14B, CHRNA7, RAB6A, B4GALT7, ZNF691, ACLY, TXNDC16,
DMRTC2, TMEM86A, ALOX5AP, EMC7, ARID5A, SNORD1B, ASRGL1, RHBDF2, MIR635, ALDH9A1, GPATCH11, AP2M1, HCG4, ZBTB37, ALDOC, CDC37, LZIC, ACOT7, MFSD1, CPED1, UBR7, TMEM268, LINC00159, ANGEL1, TIMM10B,
DRC9, ANKS1B, CXCR4, SPOUT1, PLD6, LENG8, INTS2, ZNF22-AS1, B3GNT5, IPO8, WEE2, SNORD12B, PODNL1, EME1, S1PR5, SNORA14A, NKX3-1, RELL2, MIR423, FAM91A1, COA7, TMEM151A, SNORA5A, AP1M1, RBM15B,
SNHG12, SESN1, NCAPH, MIR33A, DPF2, CCDC8, DLG4, TAS2R60, LOC440028, TSPAN13, XRCC4, TTI2, GIMAP7, NLRP14, ANKRD34C, MERTK, BOP1, UBE2I, UCHL5, ZRSR2, YJU2, BAGE3, ITGA2B, COL4A6, EFEMP1,
ANKRD17, SNORD54, LOC285626, ARB2BP, H3C2, CD300LF, C16orf86, MIR1976, GNB4, ORC5, RNF169, CENPI, TEX14, SLTM, VGF, PRAF2, NBPF10, KRABD4, IGF2BP2, FDPS, PARP12, CLSTN1, TCF25, ELMOD2, PWWP2A,
HDAC8, EFL1, CEP192, RPL14, ATF5, OR6N2, TRIM62, TUBB1, VIPR1, KIF3A, KLHL41, BRICD5, LINC00475, RAD23A, MIR29B1, DMRTB1, MCCC1, MTCP1, ZNF341, ITGB1BP2, NPLOC4, ESYT2, SNORA4, MIR451B, UBXN8,
TFCP2, MIR4281, TENT5C, GOLGA3, RIC8A, SUFU, CKAP5, ASPHD1, TIPE2, ZNF398, DYNLT1, DPM1, HDDC2, EXD2, AQP11, RNF31, SNORD73A, HAUS5, CDKN1C, JUNB, U2AF1L4, GIGYF1, WNT9A, MIR4313, KIF3B,
LYRM7, WDR6, IREB2, GUCA1B, RAB14, BST2, ACYP1, PSMD2, SNORA57, TMEM9, TM2D2, ELOVL2, GPAA1, PPAT, MSC, DRG2, TBC1D24, MIR3184, NOC4L, ANKLE2, LRRC56, BBS1, ATP6V1E2, UBASH3B, TMEM209,
VAMP5, OXA1L, ZNF79, VCP, MSANTD4, TTC29, SERTAD3, UBE2H, USP49, WDR91, CFAP221, H2AC4, SNX32, TTC21A, CCDC88B, SNORD26, TGIF2-RAB5IF, SLC41A2, LINC00051, RSU1, MIR548K, ZNF318, PAQR4, FASN, YIPF1,
RPS6KL1, TIMELESS, ARHGEF10, TES, SULT1C4, EFNA4, SYNJ2, FSD2, PUM2, OGT, RAVER1, MICAL2, SNORD33, TMEM70, FRMPD1, PCP2, MIR4694, EIF3D, KLF11, LOC148413, DEFB132, AIRIM, WASHC4, BBC3, IER5L,
SIK1, FOXS1, RIPOR3, ZNF367, ABCB4, FKBPL, SUSD3, CHAC2, CEP70, ATP5F1E, MED12, AJUBA, POC1B-GALNT4, SH3GL1, MGAT1, XK, MRI1, KCNJ16, FFAR2, INPP5E, H2AP, NDUFS3, MAPKAPK3, STPG1, SLC52A2,
KLHL18, INO80C, NUDT21, TSPAN32, SAAL1, LEMD2, LINC00470, HSPA13, BAZ2B, DPH7, KDM7A, DELE1, ASB8, VPS37C, SIRAL1, SNORA7A, MMP19, FRK, RBM4, HECTD3, CHST2, SPRR2A, INSIG1, TUBA1B, POLR1D,
B3GNT4, MIR4665, TBP, CIAO2A, LOC400958, BATF2, ICMT, OR51F1, PIGG, SNORD88A, GRPEL1, HABP4, RUNDC1, DEFB119, TEKTIP1, ACTN1, LINC01599, PHF6, ERI3, FRG1BP, BPHL, SLC68A1, NPFFR2, SNORD42B, DNTT,
TMEM151B, ZNF862, WNT11, DHX37, FDXACB1, MELTF, ROCK2, YPEL3, FAM53A, BRAT1, LOC100507351, LYPD4, OXLD1, APOD, ATG12, MIR101-1, EDN1, RPS6KA1, TAPBPL, CA6, DYNC2LI1, LOC388553, PROCA1, TFF3, NRM,
EIF3K, LRRC57, LOC283332, CCDC57, NGB, POLE4, PLSCR2, MIR548AN, PPM1M, CHCHD1, ZNF563, GLCCI1, BTRC, RALB, TRMO, LYSMD2, SPATA24, PIK3CG, EHD4, ZNF335, PASD1, MAP2K2, IGBP1, MDH2, GORASP1,
PPA2, HYOU1, NPNT, RAB23, CDT1, SNX11, DNAJC24, GPR137C, PRKCA, MIR4707, CCDC97, GPR3, FCRLA, EPC1, LOC100506071, GRN, BAHCC1, HDAC7, TP53TG1, LOC100270804, SLC16A9, CD58, RPS6KA4, MTCH2, ST6GALNAC4,
COA3, LOC729609, P2RY8, SNORD47, RHOQ, PHACTR2, ZNF670-ZNF695, PSMC4, CDHR1, ADAM8, TAF1, SUPT6H, MIR362, STRBP, GTF2A2, MIR302D, RFX5, CUL7, MRPL53, APBB3, LAMB1, PHETA1, EYA3, ASB15, MRFAP1L1,
XPO1, PIAS3, DGUOK, SNORA63, APBA3, KLKP1, MIR4472-2, PPM1L, DSTYK, CCDC107, MIR181B2, LOC727710, CCDC63, CRTC1, HEBP2, METTL25B, MIR1827, SNORD58B, UTP14C, SIK3, MTF1, NUB1, CTU1, XYLT2, PAICS,
IFITM1, RAB31, TRAPPC10, SCGB1A1, MIR3074, DNAJB1, CORT, SAMD10, NKRF, PCLAF, CLPTM1, HES6, RANBP3, SPAG17, SBK3, TIPARP, RICTOR, KDM5A, C14orf180, RAB3GAP2, SLC10A6, TNIK, TRAPPC12, DHX8, GFM1,
CTSE, GDAP1L1, GYPE, FER1L5, ITPK1-AS1, LINC00652, PDE9A, LIPT2, EXOC2, INTS10, IGFBPL1, TRPV6, NDEL1, LMAN2, PHKB, RASL10B, SNORD44, NHERF2, SUPT4H1, PRDX6, EDNRA, DKKL1, ABHD12B, EFNB1, CRYAB,
CASC15, PDLIM7, COG2, LBP, ANGPT1, C1orf122, RBX1, LINC00482, MIR1182, ZNF195, HMGCR, LPIN2, NCKAP5L, SH2B1, SNORA21, ST6GALNAC6, SNORD114-24, CARNMT1, P4HA3, VRK3, PKNOX1, BCL2L13, C5AR1, INPP5K, PNOC,
MESD, HELQ, MIR134, GPR85, ATP6V0A1, LOC100507462, PSME3IP1, CAGE1, MAST1, STIM2, LHB, CCDC159, C19orf33, STING1, DGKE, PFKM, MIR181C, ZKSCAN1, F8, TOMM6, CNNM4, EIF2S3, ETV5, DACT3, ITPR2,
MPV17L2, GRPR, GPR132, CRISPLD2, EFCAB14, NUP210, ANAPC2, PRMT2IP, OR8G1, ICAM3, NAALADL1, ACTMAP, ABTB2, TK2, GTF2IRD1, MIR1197, ZDHHC17, CEP350, MIR302A, COG8, RAP2C, ANKRD9, GIPC1, TMEM39A, DGKI,
HNRNPDL, SLC37A4, MIR302B, MDK, OR51F2, PEX11G, OLFML3, FAHD2A, MIR4742, SNORD65, OTOP2, ZNF230, SNORD123, FAM174B, CALM3, CCDC196, MLH3, LAD1, TEX38, RPS26, RBL1, PARN, LOC100129617, CLUL1, GATB,
TSSC4, MAPK4, SLC7A7, TFAM, NSFL1C, ZSCAN20, AGRN, KPTN, ANKS1A, MAML1, TMPPE, TBCC, MUC4, WNT5B, GGA3, ADCY7, GSTM3, ZBED5, TRAF4, CDKL4, RPL34, KRT5, SLC5A3, FBXO45, CENPL,
TRPT1, CDR2L, MSMO1, PPP1R35, MFAP2, RAD9A, TSEN54, CPD, CBR4, IL19, IMP3, H3-3A, TMEM14EP, TMEM259, LOC339568, RPL23A, SRPRA, H2AC15, SHISA4, POFUT2, LOC441204, OR2L13, ZNF35, VAMP1, WDHD1,
BLM, ALPK3, SLIRP, GEMIN5, ENKD1, TOM1L1, ENG, FAT1, TBCB, MPP1, PPT1, TMEM167A, PTPN2, MIR758, LOC646626, SKP1, PRPF3, OSBPL2, SUPT7L, FRZB, NUDT4B, CEP72, ZCCHC24, CS, PPFIA1,
GRAMD2A, TAS2R4, RPP38, CCSER2, TPI1, RNF7, MYH7B, FGF1, GHRH, MIR1293, SLC2A6, LINC01548, SYTL1, GNA13, CDK16, NAA25, TGFB1, KIF9, CNOT10, SLFN12, ODF1, SMAD5, GTF2F2, TTC27, DNTTIP2,
HADH, PRORP, UCN3, CAVIN4, DARS2, ARHGEF18, GRM2, IFT172, PCNT, ZNF445, FNDC11, KLK11, GPRIN1, FAM3C, POLR1E, MIR140, APLP1, MIR1-1, HUS1B, MTRNR2L3, ZNF181, FOXD2, EXOG, TICAM1, TMEM92,
HSF2, ADGB, PUF60, PLK1, MIR326, NR1D1, PHLDA2, SPEN, BCL7B, COQ5, RANBP10, RNGTT, MIR215, ST14, ZNF184, MIR769, ALDOA, GALNT6, USP36, BEST1, REEP2, C11orf68, INAFM1, TOP1, XPA,
MIR152, CISD3, CD6, FUT4, OPRK1, IPO7, RHAG, SNORD30, GART, USE1, CIDEC, NUDT16L1, HAUS2, FKSG29, MIR2909, SEMA6C, TMEM130, S100A14, MIR451A, IFNAR1, HMGN2, MTRNR2L1, PGD, C14orf119, NKAIN4,
GAR1, HSPG2, CLIC4, GMPR, FRAS1, URB1, CHTF8, WHRN, MIRLET7D, KCNG4, MKLN1, ENTREP3, CEBPE, ZNF214, RMDN1, CHIC2, KNOP1, SLN, AKR1C2, LOC283856, KIAA1958, PF4, MAML2, DISP3, SCOC,
RSPRY1, WDFY3, ACSS2, USP39, ATP6V1B1, MED18, KRT19P2, SLAIN2, UBALD1, DDX52, BCL10, C19orf53, PC, ZNF670, CA3, CDK2, APOO, SLC4A1AP, PACSIN3, TSLIG1, TM4SF19, BIRC7, MRPS18C, PRSS48, SNORD59A,
EEF1DP3, NHEJ1, H3C12, LAGE3, ASZ1, MAGEF1, PEF1, MIR449C, MAST2, KANSL3, ALG6, ATXN7L3, ADO, NDUFAF7, PEDS1, GPR161, TRIM54, PTGER4, ZSCAN22, CACNA2D4, MRPS2, SFPQ, FAN1, STYXL1, JCAD,
STX4, FKRP, PTGIS, CLN6, DPP8, UBA6, TNFRSF17, RTRAF, ACADVL, GTF2H3, CHM, MIR668, CRIPTO, PICSAR, CTDSPL, MRPL9, USH1C, APEH, SUGT1P1, STK11, SLIRP-OT1, RALGAPA1, PRPF31, RNASE1, RAD54B,
RUVBL2, MRPS7, TPK1, PSMD9, ARFGEF1, GOT1L1, COX6B2, LINC00158, DCDC1, IL4I1, RNPS1, OR10Z1, CLK2, MIR550B1, GPT2, BLOC1S1-RDH5, ARSA, MIR141, G0S2, RAB43, SNORA81, CD2BP2, SLC13A3, DIXDC1, CFLAR-AS1,
PUM3, KLLN, GRPEL2, TMF1, UTP11, NR2F6, MT1X, MIR3687-1, DHFR, SNORD57, PSMC5, CFAP410, CTNNBL1, PITPNC1, SAXO2, S100A2, BTN3A1, GUCA2B, SCLT1, MIR654, POLD1, SLC10A5, PACS2, MAP3K13, POLR2H,
UCHL3, ABI3, PJA2, FLOT2, POLE, MVB12A, XRCC3, NPRL2, MSRB1, PSENEN, NCAPG2, PRECSIT, PIGM, APC2, CD2, TMCO2, TICAM2, NAMPT, ADAT1, APOE, MIR4766, PML, H2AC7, MUS81, PNPLA4,
ZNF551, FER1L6-AS1, LRG1, TPI1P2, ITGA6, BAX, MED26, EIF3I, TECPR2, LPIN3, DDX42, RPL22, SS18L1, FIBP, CYBC1, MIR302C, CHMP2A, AURKAIP1, FXYD7, CRIP3, TLN1, EGFL6, ASIC4, BRD10, MIR450A1,
CLOCK, CLMB, FGD3, SCAND1, HSPBP1, CTSV, MCEE, AP3M2, OR1I1, ENTR1, SNX8, H3-4, POC1B, PABPN1, DISP1, DRD1, CRY1, STEEP1, DOCK5, C5orf24, WIZ, SZT2, CIRBP, NEK10, APOF,
ATP23, TSSK4, SACK1H, UVRAG, THAP3, DOCK8, SELENOS, NFATC2, POLR2M, TPST1, SEC14L1, SRPK3, SEMA5A, TMEM100, CCDC82, SERINC2, SNORA36B, TBC1D5, C9, ZNF510, TTC36, DHDDS, PGLS, COX4I1, DDX60L,
FBLIM1, MIR4646, CTTNBP2NL, MIR4488, DNHD1, DNAAF2, NNMT, CCDC78, KLHL26, PAMR1, CDKL1, RDM1, VSIG1, HIGD2A, CDC27, FOXJ1, RPLP1, SF3A2, LRP4, TTLL4, LOC493754, USP45, CHMP3, PTGS1, OR51M1,
RNASE4, YIF1A, OGDHL, HMGN4, PLGRKT, KRR1, SENP2, ELK4, CFAP52, AQP8, NUMA1, SDR9C7, MIR4634, SF3A3, CBX2, MIR329-1, BCAS1, SNORA28, ASMT, MIR128-1, BRCA2, TEKT4, HAPLN2, SNORD83B, MIR501,
HNMT, SEZ6L2, NOCT, FAM131C, CCDC28A, GTPBP3, EIF5A2, KAT6B, ADCY3, LOC148696, MLLT10P1, FAM111A, ENTPD3-AS1, SCYL2, SNORD21, CSK, SIN3B, WDR77, DPM2, RPL39L, ETNK1, ASAH2B, RBM39, NOS2, TPR,
CLPS, TPRKB, ADNP, UBLCP1, SSU72, RPL18A, PM20D2, MLF2, MGAT5B, KCTD13, NOP16, PHKG2, NAA30, MTRF1, MIR1228, USP37, ABCB9, HINFP, PDE6A, ATP5PB, KRT35, APLP2, XKR8, OCA2, SOWAHB,
FBXL14, SNORD42A, MIR3160-2, KYAT1, CYP4F24P, CNNM3, CMPK2, LOC644656, SMUG1, LMTK2, DECR2, PBK, AURKAP1, PRX, LRIT3, HAT1, MEIS3, MRPS9, TMEM234, OR2W3, ATP5F1B, LYSMD4, SEC24A, EPCIP, ZDHHC18,
ZNF718, CMPK1, BSDC1, TMEM154, WDR24, KHNYN, ZNF721, ATP13A1, CCDC122, ELMOD3, RTTN, MIR323A, SELENOH, COL16A1, BANF1, LOC440117, PARPBP, SPEF1, PIK3R3, TIGD3, APLNR, TBC1D2B, MAL, MXRA7, FLJ36777,
BRAF, IL10RA, EBP, LYN, RAB12, PDP2, OS9, RRN3, SPG11, TCAF1, OR51T1, MIR611, TMEM205, NEDD8-MDP1, CALR3, UTP4, ELOF1, MIR455, FBXL4, LOC100507250, TAF13, PERM1, PIP4K2C, SAR1B, STRA6,
SNORD80, KIF1C, OR13J1, GNB1, OR6K2, SLC22A8, NXF1, TET1, TBX6, BUD13, MIR4774, ARHGAP26, SPARC, GARIN5A, EMC4, SLC38A7, DUSP21, BAGE2, IDI2-AS1, NUP155, TNKS, CES3, SEPTIN8, SFN, ANGPTL1,
GATAD2B, ALG8, PHACTR4, CSF2, RNF111, MED24, CCDC125, TAL1, FAM170B, KRTAP5-6, EXT1, ANKRD10, CRBN, RAB40B, METTL18, C1QTNF2, CHD2, SPRTN, MYL4, TAS2R3, RNPEP, TSPAN14, SRPX, LTV1, JAG2,
ZNF169, OFD1, ZBTB34, ARFGAP3, GLA, MCU, MIR3198-2, TYRO3, SNORD35A, SPTLC1, TFR2, SLC49A3, ARMC9, FIRRM, MEAK7, CLDN20, LINC00239, SRPK2, MYH16, IL10RB, VPS26C, MAP1B, MIR4756, MGRN1, LIN9,
RPL13A, C5orf63, STON1-GTF2A1L, CHSY1, NFATC2IP, TTC4, PIGU, EED, CNIH2, ALKBH1, MAN1B1, BCL2L2, NDRG3, KCNK15, MIRLET7BHG, PPP1R15B, CRY2, SENP1, INTU, ZNF25, LPAR6, TUBA8, CLIP1, CDC42BPG, TM6SF2,
TMX3, LRRN3, IL23A, MIR4783, TXNDC12, QSOX1, CKLF-CMTM1, KLK13, MIR3148, ALS2CL, FOLR2, SAMD15, ABCA9, WDR83OS, MIR3115, TMEM65, UQCR10, NEURL1, B3GNT8, PPP2R3C, XRCC2, MRPS16, SERPINB1, HSH2D, SLC35D4,
MFN1, ITSN1, SLC30A2, RNH1, TIPRL, ABCA8, SNORD124, CDCA4, ZCCHC10, SLC16A5, FITM2, CSTF1, SNORA16A, FXYD6-FXYD2, MIR301A, SON, PBLD, MIR3654, DNAJC10, H2BC21, ARHGEF6, RESF1, SNORA71B, KCTD2, RTL8C,
LUC7L3, ZNF621, UNC119B, CDH17, FHIP1A, TIMM17A, STAT1, MIR664A, RPS23, NUP107, AP1S1, HNRNPH2, ZNHIT3, GGT7, MIR4530, TMEM260, TMEM120B, HMG20B, GH1, EEF1A1, CUEDC1, ZNF394, EPB41L1, PFN4, SLX4,
SCRIB, MARCKSL1, RCAN3AS, CERS6, PKN1, MIR937, CCM2, ZNF384, MIR4256, AURKA, THOC1, COG5, TBC1D4, RAP1GAP, GPATCH2L, MIR105-2, SLC30A4, MIR548J, SLC26A6, ZNF252P, TAF5L, SLC38A6, MAP4K1, MIR3182, PCSK7,
ARHGAP1, C15orf61, TIMM10, ITIH5, LENEP, DNPEP, FAM13A-AS1, AMBN, EXOC6B, ODAD3, MAPKAPK5-AS1, H1-10-AS1, MRGPRD, CHRM1, ESAM, TMEM233, MIR4659B, UNC119, RIBC1, HECTD4, NCR1, RC3H1, MIR144, GDF15, LOC401052,
ODAD1, NVL, CLHC1, UBL3, NUP133, SEPSECS, OSGIN1, LIPT1, HEXA, IGF2BP2-AS1, UNC13D, GNPDA2, ACIN1, TUBD1, STAT2, FBXO22, ESCO1, CAB39L, SART1, ARPC4-TTLL3, FCF1, SEC16A, CAMTA1, CATSPER4, WBP4,
RUBCNL, PABPC4, NAGK, MIR4751, PSME3, MIR376C, CPA6, ATF1, PARP2, HCRTR1, RABEP1, NCR3LG1, CREBZF, BTN1A1, SH3BGR, SIAH1, SLEAR, DYNLRB2, ALDH3B1, NUDT8, CHMP1B, LRRC25, MRPL51, PRR19, RPLP2,
KTN1, MAP7, CRACR2B, LINC03122, OR51V1, KCNC3, CDC14B, FAM193A, GNPTG, KCNK3, TMED7, SNRPA1, SH2D1A, ARMH1, ITPKC, APTX, ASIP, BUD31, HPN, MIR450A2, NDC1, RER1, HYI, AGFG2, COL15A1,
ERAP2, SNX1, SNAPC1, SLC61A1, EHF, TIMM8B, COLCA1, CATSPERQ, MIR550A1, TNPO3, JADE3, MED23, KRT9, MIR22, MIR9-1, MUM1, ACTL6B, LOC100507091, SLC37A3, AGER, MSH3, C1orf216, CD99L2, CASP14, DENND1C,
MOB3C, GTF2I, OPLAH, DNAJB2, CPA4, CNBD2, SEPTIN9, PSAPL1, SCGB2B3P, WDR83, LARP1B, SNORA70, FAM180B, HACL2, GGTA1P, LINC00469, RPUSD4, TMSB4X, HAGH, NCK1, ADGRF4, ZNF219, MIR382, SDSL, SNORD50A,
COQ10A, H2AC12, SF3B6, DUSP11, RPS11, PCGF3, MKNK2, MIR26A1, SCN5A, ZNF780A, RPL6, RALBP1, MIR4716, RPL17, TUBG1, SNORA71E, TTC38, PGM2, LSMEM1, SERPINC1, PWWP2B, RAB42, PTPDC1, EBAG9, THNSL1,
DNAI7, SLC25A18, MPI, NABP1, POR, MYO16, EVX1, XPNPEP1, GSR, CHD4, PLEKHB1, BRIP1, MAT2B, MTMR4, WFDC12, MIR4721, FZD1, RAD17, ASTE1, FNIP2, TPTEP1, ATG7, EPSTI1, RAB5B, NEDD4,
KLHL11, NARS2, ANO8, CXCL1, WDTC1, SET, TMEM98, COCH, ZNF444, FOXRED1, CTSZ, MFSD8, NT5C2, ANXA2P1, TMEM175, CHRNA5, COL4A5, TTC32, C7orf25, TMEM59, SLC10A7, AHCY, TMEM258, ATXN3, BLOC1S5,
SGPL1, SNORD10, RASGRF1, RPL32, KLHL2, CIBAR1, SNORD105, DBI, OR2T1, SFR1, AIFM2, GCC2, LINC00526, HS3ST6, THRSP, STIM1, VTCN1, NPAS4, FKBP7, DSE, FSIP1, S100A7A, LSS, SOCS4, SLC20A1,
CCDC88A, MIR23B, TUFT1, DUSP2, C16orf95, KLC4, FTH1, SELENBP1, PMPCA, GNPDA1, PARP16, AAAS, NME7, LOC728739, CPLANE2, NDUFV2, GET3, C11orf16, TSPAN5, PP2D1, SHARPIN, MIR142, MIR622, NME4, SCG3,
RHBDL1, CERS2, CCDC85B, DDR2, OR2B6, NEFH, ATP6V1H, SAMTOR, ACAD8, SNORD4A, DUSP14, SNORD110, ULBP1, STK11IP, KIAA2013, LRP1, FCGBP, CALCOCO1, H2BC15, YIPF5, RAD18, ANXA2R, DUSP1, H4C12, NIPSNAP3B,
ABRA, SAP30BP, RP1, ZNF397, VBP1, GYG1, DEUP1, ABCE1, LNX2, MOB1B, SSRP1, MIR103A2, SLCO4A1, LOC285000, NUP205, ERMN, DEGS1, ABHD18, LOC100288846, SNORD56, TMUB2, RECQL5, GOLGA8A, RMRP, PRPH,
SAYSD1, ZNF783, IL31, HMGCS2, IL20RB, MIR542, STX17, RAB4B, JKAMP, SIGLEC7, TSPAN3, MAPDA, NPC1L1, TSPEAR-AS2, EFCAB12, NDUFAF4, RPL17-C18orf32, MIR181D, PPP4C, MAP4K2, H2BC20P, AGPAT2, ADGRD1, SLC2A2, RPP25L,
ZNF252P-AS1, CTDP1, TFPT, SERPINB9, IPO9, FAM24B, DTX4, TRIM21, MED8, NETO2, RPL32P3, BICD2, MRPL50, LMAN2L, EIF1AX, SLC39A11, LINGO1, PSMA1, MIR27B, IWS1, CD33, PAK1IP1, LOC283693, CTXN1, NLN,
GMFB, NUP188, TACC3, GIMAP4, SDHAF1, NAA38, ARHGAP33, GP6, DEAF1, RNF125, ZNF581, MIR3661, NKIRAS2, AARSD1, OR4D5, UBAC1, PDCD5, TRAPPC8, LLPH, MTCL2, FMR1, ZDHHC12, STK17A, VAX2, MAP2K6,
CASK, CSF3R, TMEM106B, TRIM66, IL18RAP, KRT8, SNORD2, ARL5C, ENO1-AS1, CYP3A5, PLCG1, CCNH, LETM2, VDR, LOC100288814, SYNGAP1, SEMA7A, MED29, DPP9, PKD1L1, CXXC1P1, CASKIN2, GPR63, PMEL, DNM3,
MIR3189, SBF1, ABCG1, PPP3R2, KCNJ18, CGNL1, FAM76A, CCDC102A, TGFBRAP1, CENPC, DNALI1, COX7C, TOR3A, C1orf74, RAB40C, MRPL54, IL5, SEPHS2, RNPC3, ECSIT, OAZ2, FOXA3, EVL, CCDC102B, ZNF579,
RPSA, TFE3, CEND1, PIM3, SLC1A3, TRIM38, ESPNL, MIR4726, FLNB, SMAD9, POLR2I, ZNFX1, FRMD4A, MAN2A2, DRICH1, DCAF16, GAS5, CCDC120, MIR4309, RXFP3, SOD1, MGA, EDF1, CFL1, CSNK1A1L,
ADAMTSL2, SNORD50B, ZNF22, SNORA16B, LOC375196, PABIR2, MBOAT1, MCM3AP-AS1, LOC344967, CLDN23, RCE1, NADSYN1, RIN1, PPARD, ZNF425, SLC25A33, SHF, SNORD31, NFRKB, H2AC20, C4orf33, RELL1, PIGF, PYDC2, SENP3,
ARL2BP, PEAK1, LGALS8-AS1, CCDC62, PPP1R27, SLC25A3, RNF113A, P2RY11, TOR2A, TRPC4AP, SMIM15, THAP12, NUDT17, ARPP19, MIR3143, SRRM1, B4GALT6, CEACAM18, BMPR2, FAM185A, TIMM29, TATDN3, CD3E, SH2D1B, PSMB4,
PDE4A, SNORD105B, KLHL6, TSLIG2, LSM12, KCTD1, KEAP1, SNORA72, SNORD53, PPP1R14A, TMEM216, LOC399815, ASB5, PTEN, ABHD5, ZNF212, ISLR, AMOT, TRIM63, SNORD78, FAM90A1, TSR3, NADK2, OGN, CEP68,
NUCB2, ITPR3, ARFGEF2, HOXB13, FBXO32, MLX, SLC9A2, PGBD2, ANAPC16, MIR3651, ADCK2, LOC100507472, SLC12A8, ZFR, SNHG11, ZNF226, HRH3, PMM2, MIR4649, SAP18, SAP25, GRIK5, GPX2, OR6A2, MYLIP,
RBM48, TMLHE, YLPM1, SSUH2, MIR300, TXN, MORN2, UTP3, EPOP, TIMM17B, PTPN11, MT2A, TPH2, A1BG, LINC02716, TRAPPC2, SLC6A6, GSX2, ANK1, CFAP119, PCBP2, SLC16A1, ABL2, AHI1-DT, MIR196A1,
DDX20, CTDSPL2, GNAO1, OR52B6, SNORA67, TNNI3, GASK1B, SSB, FCRLB, EXOC1, ATP6V0A2, KCNRG, TMX1, RTCA, PRSS36, WASHC2C, VWA1, ZNF473, LATS1, CDC5L, CRISP3, CEACAM6, SNORD59B, AP2A2, ZMAT5,
SNORD100, MIR4706, PBXIP1, MTCL1, FAH, NPPA-AS1, TRAF6, ARL8B, GAL, CLCN5, CENPS-CORT, SLC35E1, COXFA4L2, SNAI1, GLYR1, PPAN-P2RY11, IMP4, MIR3121, CA5B, JRK, CEP164, TRIM32, SPMIP8, BBOF1, RAVER2,
NFKBID, AMZ2, PIP4P1, SDF2, CD320, EOLA1, CRYBA1, ZNF213, ACAN, CNPY1, HADHA, RPAP1, USP31, MPV17, LOC653486, NDUFC2-KCTD14, ZNF217, ANKRD45, CCNDBP1, ULK3, DMWD, LAMC1, H2BC12, LILRA2, FAM13B,
REST, MARCHF9, SPIRE1, CMA1, POU5F1B, TIGD6, TARS2, SNX16, MIR1179, PFKFB2, MIR4715, SOCS1, ACTR5, FAM169BP, NCOA7, TBC1D3F, LAMB3, AHNAK2, USP27X, CNOT1, C21orf91, KRT13, MORN5, RPIA, HP1BP3,
LOC100652770, ATXN7L1, TMEM72-AS1, RBM41, RGS5, GPX6, SLC25A15, SRGN, CCL27, MAGEB1, URB2, MAK, DHX36, MARK2, SRP72, WDR33, ZNF623, CAPN14, CDC42EP3, CCDC61, VCPIP1, STT3A, YIPF2, PIGV, HLTF,
PDLIM1, SYNPO2, MIR208B, ZNF746, TCP10L, KCNK6, SCARNA1, RPL7, IFNAR2, CARMIL1, CROT
